neuropeptide signaling pathway (GO:0007218)
Homo sapiens, miEAA, GO Annotations indirect mature

microRNAs (593):
hsa-let-7a-5p, hsa-let-7b-5p, hsa-let-7c-5p, hsa-let-7d-5p, hsa-let-7e-5p, hsa-let-7f-5p, hsa-let-7g-5p, hsa-let-7i-5p, hsa-miR-1-3p, hsa-miR-103a-2-5p, hsa-miR-103a-3p, hsa-miR-106a-3p, hsa-miR-106a-5p, hsa-miR-106b-5p, hsa-miR-107, hsa-miR-10a-5p, hsa-miR-10b-5p, hsa-miR-1185-5p, hsa-miR-1199-5p, hsa-miR-1206, hsa-miR-1207-5p, hsa-miR-122-5p, hsa-miR-1225-3p, hsa-miR-1227-3p, hsa-miR-1229-3p,
hsa-miR-1233-3p, hsa-miR-1236-3p, hsa-miR-1237-3p, hsa-miR-1237-5p, hsa-miR-1238-3p, hsa-miR-124-3p, hsa-miR-1248, hsa-miR-1249-5p, hsa-miR-125a-5p, hsa-miR-125b-5p, hsa-miR-1261, hsa-miR-1262, hsa-miR-1264, hsa-miR-127-5p, hsa-miR-1271-5p, hsa-miR-1273h-5p, hsa-miR-1277-5p, hsa-miR-128-3p, hsa-miR-1281, hsa-miR-1284, hsa-miR-1285-3p, hsa-miR-129-5p, hsa-miR-1292-3p, hsa-miR-1295b-5p, hsa-miR-1303,
hsa-miR-1305, hsa-miR-1306-5p, hsa-miR-130a-3p, hsa-miR-130b-3p, hsa-miR-130b-5p, hsa-miR-1321, hsa-miR-1323, hsa-miR-134-5p, hsa-miR-136-5p, hsa-miR-141-5p, hsa-miR-1470, hsa-miR-147a, hsa-miR-149-3p, hsa-miR-149-5p, hsa-miR-1537-5p, hsa-miR-155-5p, hsa-miR-16-5p, hsa-miR-17-5p, hsa-miR-181a-5p, hsa-miR-181b-5p, hsa-miR-181c-5p, hsa-miR-181d-5p, hsa-miR-182-5p, hsa-miR-1827, hsa-miR-183-5p,
hsa-miR-184, hsa-miR-186-5p, hsa-miR-190a-3p, hsa-miR-191-3p, hsa-miR-1910-3p, hsa-miR-1912-3p, hsa-miR-1915-3p, hsa-miR-192-5p, hsa-miR-1972, hsa-miR-1976, hsa-miR-19a-3p, hsa-miR-19b-3p, hsa-miR-202-3p, hsa-miR-202-5p, hsa-miR-203b-3p, hsa-miR-204-5p, hsa-miR-205-3p, hsa-miR-20a-3p, hsa-miR-20a-5p, hsa-miR-20b-5p, hsa-miR-211-5p, hsa-miR-2110, hsa-miR-2113, hsa-miR-214-5p, hsa-miR-215-5p,
hsa-miR-218-5p, hsa-miR-221-5p, hsa-miR-222-3p, hsa-miR-223-5p, hsa-miR-2276-5p, hsa-miR-2392, hsa-miR-23b-3p, hsa-miR-24-3p, hsa-miR-25-5p, hsa-miR-2682-3p, hsa-miR-26b-5p, hsa-miR-29a-3p, hsa-miR-29b-2-5p, hsa-miR-29b-3p, hsa-miR-29c-3p, hsa-miR-301a-3p, hsa-miR-301b-3p, hsa-miR-302a-3p, hsa-miR-302b-3p, hsa-miR-302c-3p, hsa-miR-302d-3p, hsa-miR-302e, hsa-miR-30b-3p, hsa-miR-30e-5p, hsa-miR-3116,
hsa-miR-3120-5p, hsa-miR-3124-3p, hsa-miR-3125, hsa-miR-3126-3p, hsa-miR-3134, hsa-miR-3135b, hsa-miR-3150b-3p, hsa-miR-3152-5p, hsa-miR-3153, hsa-miR-3154, hsa-miR-3157-5p, hsa-miR-3160-3p, hsa-miR-3161, hsa-miR-3162-3p, hsa-miR-3173-3p, hsa-miR-3174, hsa-miR-3179, hsa-miR-3183, hsa-miR-3185, hsa-miR-3187-3p, hsa-miR-3187-5p, hsa-miR-3194-3p, hsa-miR-3195, hsa-miR-3199, hsa-miR-3202,
hsa-miR-320a-3p, hsa-miR-324-5p, hsa-miR-326, hsa-miR-328-5p, hsa-miR-329-3p, hsa-miR-330-3p, hsa-miR-330-5p, hsa-miR-331-3p, hsa-miR-335-3p, hsa-miR-335-5p, hsa-miR-337-3p, hsa-miR-339-5p, hsa-miR-345-5p, hsa-miR-34a-5p, hsa-miR-3605-5p, hsa-miR-3609, hsa-miR-361-3p, hsa-miR-3612, hsa-miR-3616-3p, hsa-miR-3616-5p, hsa-miR-362-3p, hsa-miR-3620-3p, hsa-miR-3622b-5p, hsa-miR-3651, hsa-miR-3652,
hsa-miR-365a-5p, hsa-miR-365b-5p, hsa-miR-3663-5p, hsa-miR-3666, hsa-miR-3667-3p, hsa-miR-3672, hsa-miR-3679-5p, hsa-miR-3681-5p, hsa-miR-3685, hsa-miR-3689a-3p, hsa-miR-3689b-3p, hsa-miR-3689c, hsa-miR-3689d, hsa-miR-3691-5p, hsa-miR-3692-3p, hsa-miR-3714, hsa-miR-371b-5p, hsa-miR-372-3p, hsa-miR-372-5p, hsa-miR-373-3p, hsa-miR-373-5p, hsa-miR-375-3p, hsa-miR-376a-3p, hsa-miR-377-5p, hsa-miR-378a-5p,
hsa-miR-378g, hsa-miR-379-3p, hsa-miR-383-3p, hsa-miR-384, hsa-miR-3909, hsa-miR-3916, hsa-miR-3918, hsa-miR-3919, hsa-miR-3926, hsa-miR-3927-5p, hsa-miR-3929, hsa-miR-3934-5p, hsa-miR-3941, hsa-miR-3942-3p, hsa-miR-3943, hsa-miR-3974, hsa-miR-411-5p, hsa-miR-4252, hsa-miR-4271, hsa-miR-4284, hsa-miR-4285, hsa-miR-4287, hsa-miR-4295, hsa-miR-4300, hsa-miR-4303,
hsa-miR-431-5p, hsa-miR-4319, hsa-miR-432-3p, hsa-miR-4326, hsa-miR-4327, hsa-miR-4430, hsa-miR-4435, hsa-miR-4436a, hsa-miR-4436b-3p, hsa-miR-4453, hsa-miR-4458, hsa-miR-4467, hsa-miR-4469, hsa-miR-4478, hsa-miR-4486, hsa-miR-4488, hsa-miR-4493, hsa-miR-4500, hsa-miR-4504, hsa-miR-4505, hsa-miR-450b-5p, hsa-miR-4510, hsa-miR-452-3p, hsa-miR-4522, hsa-miR-4524a-3p,
hsa-miR-4534, hsa-miR-4535, hsa-miR-4538, hsa-miR-454-3p, hsa-miR-455-3p, hsa-miR-4632-5p, hsa-miR-4635, hsa-miR-4649-3p, hsa-miR-4652-3p, hsa-miR-4659a-3p, hsa-miR-4659b-3p, hsa-miR-4662a-5p, hsa-miR-4667-3p, hsa-miR-4670-3p, hsa-miR-4671-5p, hsa-miR-4680-5p, hsa-miR-4685-3p, hsa-miR-4685-5p, hsa-miR-4689, hsa-miR-4690-3p, hsa-miR-4691-3p, hsa-miR-4691-5p, hsa-miR-4695-3p, hsa-miR-4695-5p, hsa-miR-4697-5p,
hsa-miR-4699-5p, hsa-miR-4701-3p, hsa-miR-4710, hsa-miR-4716-3p, hsa-miR-4716-5p, hsa-miR-4720-5p, hsa-miR-4722-3p, hsa-miR-4722-5p, hsa-miR-4723-3p, hsa-miR-4723-5p, hsa-miR-4725-3p, hsa-miR-4726-3p, hsa-miR-4728-5p, hsa-miR-4731-5p, hsa-miR-4736, hsa-miR-4739, hsa-miR-4740-3p, hsa-miR-4743-3p, hsa-miR-4747-5p, hsa-miR-4749-3p, hsa-miR-4753-3p, hsa-miR-4753-5p, hsa-miR-4755-3p, hsa-miR-4755-5p, hsa-miR-4756-5p,
hsa-miR-4761-3p, hsa-miR-4763-3p, hsa-miR-4767, hsa-miR-4768-3p, hsa-miR-4768-5p, hsa-miR-4776-5p, hsa-miR-4778-3p, hsa-miR-4779, hsa-miR-4780, hsa-miR-4781-3p, hsa-miR-4783-5p, hsa-miR-4784, hsa-miR-4789-5p, hsa-miR-4790-3p, hsa-miR-4797-5p, hsa-miR-4803, hsa-miR-4804-5p, hsa-miR-485-5p, hsa-miR-493-3p, hsa-miR-5000-3p, hsa-miR-5001-3p, hsa-miR-5002-5p, hsa-miR-5006-3p, hsa-miR-5007-5p, hsa-miR-5008-3p,
hsa-miR-500a-5p, hsa-miR-500b-3p, hsa-miR-501-3p, hsa-miR-5010-3p, hsa-miR-5011-5p, hsa-miR-502-3p, hsa-miR-504-3p, hsa-miR-5088-3p, hsa-miR-5090, hsa-miR-513c-5p, hsa-miR-514b-5p, hsa-miR-515-5p, hsa-miR-5189-5p, hsa-miR-518a-5p, hsa-miR-5196-5p, hsa-miR-5197-3p, hsa-miR-5197-5p, hsa-miR-519d-3p, hsa-miR-519d-5p, hsa-miR-519e-5p, hsa-miR-520a-3p, hsa-miR-520b-3p, hsa-miR-520c-3p, hsa-miR-520d-3p, hsa-miR-520e-3p,
hsa-miR-520f-3p, hsa-miR-520f-5p, hsa-miR-520g-3p, hsa-miR-520h, hsa-miR-526b-3p, hsa-miR-527, hsa-miR-542-3p, hsa-miR-544a, hsa-miR-544b, hsa-miR-548ah-5p, hsa-miR-548av-3p, hsa-miR-548aw, hsa-miR-548l, hsa-miR-548o-3p, hsa-miR-548s, hsa-miR-552-3p, hsa-miR-5582-3p, hsa-miR-5584-5p, hsa-miR-5591-5p, hsa-miR-564, hsa-miR-567, hsa-miR-5682, hsa-miR-5685, hsa-miR-5691, hsa-miR-5695,
hsa-miR-5698, hsa-miR-573, hsa-miR-574-5p, hsa-miR-5787, hsa-miR-588, hsa-miR-591, hsa-miR-593-3p, hsa-miR-599, hsa-miR-603, hsa-miR-605-3p, hsa-miR-607, hsa-miR-6070, hsa-miR-6072, hsa-miR-6074, hsa-miR-6077, hsa-miR-6083, hsa-miR-6086, hsa-miR-612, hsa-miR-6127, hsa-miR-6129, hsa-miR-6130, hsa-miR-6131, hsa-miR-6133, hsa-miR-6134, hsa-miR-615-3p,
hsa-miR-615-5p, hsa-miR-616-5p, hsa-miR-623, hsa-miR-625-5p, hsa-miR-627-3p, hsa-miR-636, hsa-miR-642b-5p, hsa-miR-6499-3p, hsa-miR-650, hsa-miR-6507-3p, hsa-miR-6507-5p, hsa-miR-6511a-5p, hsa-miR-6512-3p, hsa-miR-6514-3p, hsa-miR-6515-3p, hsa-miR-6516-5p, hsa-miR-659-3p, hsa-miR-661, hsa-miR-664b-5p, hsa-miR-665, hsa-miR-670-3p, hsa-miR-671-3p, hsa-miR-6715a-3p, hsa-miR-6715b-3p, hsa-miR-6720-5p,
hsa-miR-6721-5p, hsa-miR-6726-5p, hsa-miR-6727-3p, hsa-miR-6729-3p, hsa-miR-6733-3p, hsa-miR-6733-5p, hsa-miR-6734-3p, hsa-miR-6735-3p, hsa-miR-6735-5p, hsa-miR-6736-3p, hsa-miR-6736-5p, hsa-miR-6737-3p, hsa-miR-6739-5p, hsa-miR-6742-3p, hsa-miR-6743-3p, hsa-miR-6746-5p, hsa-miR-6748-3p, hsa-miR-6749-3p, hsa-miR-6749-5p, hsa-miR-6751-3p, hsa-miR-6752-3p, hsa-miR-6756-3p, hsa-miR-6758-5p, hsa-miR-6762-5p, hsa-miR-6764-5p,
hsa-miR-6767-3p, hsa-miR-6768-5p, hsa-miR-6769b-3p, hsa-miR-6770-5p, hsa-miR-6771-5p, hsa-miR-6773-3p, hsa-miR-6775-5p, hsa-miR-6776-5p, hsa-miR-6778-3p, hsa-miR-6779-5p, hsa-miR-6780a-3p, hsa-miR-6780a-5p, hsa-miR-6780b-3p, hsa-miR-6780b-5p, hsa-miR-6781-3p, hsa-miR-6781-5p, hsa-miR-6785-5p, hsa-miR-6786-3p, hsa-miR-6787-3p, hsa-miR-6790-3p, hsa-miR-6792-3p, hsa-miR-6793-3p, hsa-miR-6794-5p, hsa-miR-6795-5p, hsa-miR-6797-5p,
hsa-miR-6798-5p, hsa-miR-6799-5p, hsa-miR-6800-3p, hsa-miR-6801-3p, hsa-miR-6805-3p, hsa-miR-6805-5p, hsa-miR-6807-5p, hsa-miR-6808-5p, hsa-miR-6809-3p, hsa-miR-6810-3p, hsa-miR-6811-3p, hsa-miR-6813-3p, hsa-miR-6817-3p, hsa-miR-6818-3p, hsa-miR-6818-5p, hsa-miR-6821-3p, hsa-miR-6825-5p, hsa-miR-6832-3p, hsa-miR-6833-3p, hsa-miR-6836-3p, hsa-miR-6837-5p, hsa-miR-6840-3p, hsa-miR-6841-3p, hsa-miR-6845-3p, hsa-miR-6845-5p,
hsa-miR-6847-3p, hsa-miR-6849-3p, hsa-miR-6849-5p, hsa-miR-6851-5p, hsa-miR-6852-3p, hsa-miR-6853-3p, hsa-miR-6854-5p, hsa-miR-6856-5p, hsa-miR-6858-5p, hsa-miR-6859-5p, hsa-miR-6860, hsa-miR-6864-3p, hsa-miR-6866-5p, hsa-miR-6867-3p, hsa-miR-6867-5p, hsa-miR-6868-3p, hsa-miR-6868-5p, hsa-miR-6870-3p, hsa-miR-6870-5p, hsa-miR-6871-3p, hsa-miR-6871-5p, hsa-miR-6873-3p, hsa-miR-6875-3p, hsa-miR-6878-3p, hsa-miR-6879-3p,
hsa-miR-6879-5p, hsa-miR-6880-5p, hsa-miR-6881-3p, hsa-miR-6882-3p, hsa-miR-6883-3p, hsa-miR-6883-5p, hsa-miR-6884-5p, hsa-miR-6885-5p, hsa-miR-6887-3p, hsa-miR-6887-5p, hsa-miR-6888-3p, hsa-miR-6891-3p, hsa-miR-6891-5p, hsa-miR-6893-5p, hsa-miR-6895-3p, hsa-miR-7-5p, hsa-miR-7106-5p, hsa-miR-711, hsa-miR-7110-3p, hsa-miR-7111-3p, hsa-miR-7111-5p, hsa-miR-7113-3p, hsa-miR-7150, hsa-miR-7151-5p, hsa-miR-7152-3p,
hsa-miR-7155-5p, hsa-miR-7157-3p, hsa-miR-7158-3p, hsa-miR-7160-5p, hsa-miR-7162-3p, hsa-miR-744-5p, hsa-miR-7515, hsa-miR-765, hsa-miR-766-3p, hsa-miR-766-5p, hsa-miR-7703, hsa-miR-7704, hsa-miR-7705, hsa-miR-7843-5p, hsa-miR-7847-3p, hsa-miR-7977, hsa-miR-8052, hsa-miR-8055, hsa-miR-8064, hsa-miR-8066, hsa-miR-8073, hsa-miR-8075, hsa-miR-8080, hsa-miR-8082, hsa-miR-8089,
hsa-miR-8485, hsa-miR-873-5p, hsa-miR-874-5p, hsa-miR-877-5p, hsa-miR-885-3p, hsa-miR-885-5p, hsa-miR-889-5p, hsa-miR-920, hsa-miR-921, hsa-miR-924, hsa-miR-93-3p, hsa-miR-93-5p, hsa-miR-940, hsa-miR-942-5p, hsa-miR-95-3p, hsa-miR-9500, hsa-miR-96-5p, hsa-miR-98-5p
